Organism: Danio rerio
Source: Gene Ontology annotations
Aspect: biological process
Evidence codes: IMP mutant phenotype

Genes annotated directly (1):
- tbx2b (T-box transcription factor 2b): acts upstream of or within, IMP PMID:19179291

GO term: photoreceptor cell fate specification
The process in which a cell becomes capable of differentiating autonomously into a photoreceptor cell in an environment that is neutral with respect to the developmental pathway. Upon specification, the cell fate can be reversed.
Identifier: GO:0043704
Parent terms: is a neuron fate specification; part of photoreceptor cell fate commitment
